microRNA set: GO0001837 epithelial to mesenchymal transition
Species: Mus musculus
Database: miEAA, miRWalk GO mature

microRNAs (28):
- mmu-let-7b-5p
- mmu-miR-122-5p
- mmu-miR-124-3p
- mmu-miR-125b-5p
- mmu-miR-145a-5p
- mmu-miR-146a-5p
- mmu-miR-15a-5p
- mmu-miR-17-5p
- mmu-miR-181a-5p
- mmu-miR-196a-5p
- mmu-miR-24-3p
- mmu-miR-26a-5p
- mmu-miR-26b-5p
- mmu-miR-297a-5p
- mmu-miR-301b-3p
- mmu-miR-30a-5p
- mmu-miR-30b-5p
- mmu-miR-30c-5p
- mmu-miR-30d-5p
- mmu-miR-30e-5p
- mmu-miR-324-3p
- mmu-miR-340-5p
- mmu-miR-34a-5p
- mmu-miR-34b-5p
- mmu-miR-425-5p
- mmu-miR-541-5p
- mmu-miR-758-3p
- mmu-miR-9-5p
